Organism: Homo sapiens
Source: Harmonizome dataset PFOCR Pathway Figure Associations 2024
Set type: pathway
Association: protein-pathway associations extracted from figures in published literature
Measurement: association by literature curation

Genes (12):
BCR, CD4, CRP, C3, STAT4, IRF5, IRF7, TNFRSF4, CD274, TNFAIP3, PTPN22, TNFSF4

Set: PMC2737697__F2
Genetic Susceptibility to Lupus: New Insights from fine mapping and genome-wide association studies (Pathway Figure Optical Character Recognition, )
Study: PMC2737697
Link: https://pfocr.wikipathways.org/figures/PMC2737697__F2.html
